Organism: Caenorhabditis elegans
Source: WormBase anatomy annotations

Genes expressed here (1):
- dig-1 (Mesocentin): WBPaper00028377

Structure: SM1L.apa
post-embryonic cell of pedigree SM1L.apa
Identifier: WBbt:0007289
Parent terms: is a post-embryonic cell
